microRNA set: caveola assembly (GO:0070836)
Species: Rattus norvegicus
Database: miEAA, GO Annotations indirect mature

microRNAs (3):
rno-miR-29a-3p rno-miR-29c-3p rno-miR-29b-3p
